GO term: positive regulation of ERBB signaling pathway
Species: Gallus gallus
Database: Gene Ontology annotations
Description: Any process that activates or increases the frequency, rate or extent of ERBB signaling pathway.
Identifier: GO:1901186
Synonyms: activation of EGF receptor family signaling pathway; activation of ErbB signaling; activation of ERBB signalling pathway; positive regulation of EGF receptor family signaling pathway; positive regulation of ErbB signaling; positive regulation of ERBB signalling pathway
Parent terms: is a positive regulation of signal transduction; is a regulation of ERBB signaling pathway
Regulates: positively regulates ERBB signaling pathway
Child terms with annotated genes: positive regulation of epidermal growth factor receptor signaling pathway (18)
Aspect: biological process
Evidence codes: IEA electronic annotation

Genes annotated directly (1):
- RBPJ (recombination signal binding protein for immunoglobulin kappa J region): involved in, IEA

Further genes annotated to more specific terms (18):
- A0A8V0Y0A2
- ADAM17 (ADAM metallopeptidase domain 17)
- ADRA2A (adrenoceptor alpha 2A)
- AFAP1L2 (actin filament associated protein 1 like 2)
- AGR2 (anterior gradient 2, protein disulphide isomerase family member)
- AGT (angiotensinogen)
- CCDC88A (coiled-coil domain containing 88A)
- CNOT9 (CCR4-NOT transcription complex subunit 9)
- DGKD (diacylglycerol kinase delta)
- GPER1 (G protein-coupled estrogen receptor 1)
- HIP1 (huntingtin interacting protein 1)
- HIP1R (huntingtin interacting protein 1 related)
- MMP9 (matrix metallopeptidase 9)
- NEU3 (neuraminidase 3)
- PDE6H (phosphodiesterase 6H)
- RALA (RAS like proto-oncogene A)
- SACK1B (scaffolding CK1 anchoring protein B)
- SPRY2 (sprouty RTK signaling antagonist 2)
